Neutrophils, Heart
Mus musculus, singleCellBase

Subtypes: L1a neutrophils, proinflammatory neutrophils; Ngp mmp8 neutrophils, profibrotic neutrophi
Papers: Single-Cell RNA Sequencing to Dissect the Immunological Network of Autoimmune Myocarditis | Macrophage-derived netrin-1 promotes abdominal aortic aneurysm formation by activating MMP3 in vascular smooth muscle cells | Type V Collagen in Scar Tissue Regulates the Size of Scar after Heart Injury
Tissue: Heart

Markers, PMID 32431172 (6):
- Oasl2 (2'-5' oligoadenylate synthetase-like 2)
- Prok2 (prokineticin 2)
- Il18bp (interleukin 18 binding protein)
- S100a8 (S100 calcium binding protein A8 (calgranulin A))
- Ngp (neutrophilic granule protein)
- S100a9 (S100 calcium binding protein A9 (calgranulin B))

Markers, PMID 30479344 (1):
Ly6g

Markers, PMID 32431172 (4):
Cxcl3, Gbps, Il18bp, Oasl2

Markers, PMID 32431172 (1):
- S100a8 (S100 calcium binding protein A8 (calgranulin A))

Markers, PMID 32431172 (3):
Mmp8, Ngp, Prok2

Markers, PMID 32621799 (10):
- Ifitm1 (interferon induced transmembrane protein 1)
- Il1b (interleukin 1 beta)
- Clec4e (C-type lectin domain family 4, member e)
- G0s2 (G0/G1 switch gene 2)
- S100a9 (S100 calcium binding protein A9 (calgranulin B))
- Ccrl2 (C-C motif chemokine receptor-like 2)
- Cxcl2 (C-X-C motif chemokine ligand 2)
- Retnlg (resistin like gamma)
- Cstdc4 (cystatin domain containing 4)
- S100a8 (S100 calcium binding protein A8 (calgranulin A))
